Panuveitis
Homo sapiens, Harmonizome dataset DisGeNET Gene-Disease Associations

Link: https://www.disgenet.org/browser/0/1/0/C2881086
Set type: disease
Association: gene-disease associations curated from genetic association studies
Measurement: genetic association by data aggregation from genome-wide association and other genetic association studies

Genes (12):
CCL2, CFH, GEM, HLA-DRB1, IFNG, IL10, IL17A, IL6, KIR3DL1, NOD2, TNF, UACA
